# ACTN4

Organism: Homo sapiens
Source: Enrichr library huMAP
Set type: proteins that physically interact with the named protein or belong to its complex
Resource: http://proteincomplexes.org/

Genes (14):
SORBS2, MYO5A, TWF1, IQGAP1, COBL, PALM2AKAP2, INF2, ABLIM1, NEXN, SPTBN1, APOB, ACTN1, RAI14, SSH2
